Gene list: Pipotiazine
Species: Homo sapiens
Database: Harmonizome dataset HMDB Metabolites of Enzymes
Link: http://www.hmdb.ca/metabolites/HMDB15558
Set type: metabolite
Association: protein-metabolite associations by manual literature curation
Measurement: association by literature curation

Genes (9):
- CYP1A2 (cytochrome P450 family 1 subfamily A member 2)
- CYP2C19 (cytochrome P450 family 2 subfamily C member 19)
- CYP2D6 (cytochrome P450 family 2 subfamily D member 6 (gene/pseudogene))
- CYP3A4 (cytochrome P450 family 3 subfamily A member 4)
- DRD1 (dopamine receptor D1)
- DRD2 (dopamine receptor D2)
- HTR1A (5-hydroxytryptamine receptor 1A)
- HTR2A (5-hydroxytryptamine receptor 2A)
- SLC22A1 (solute carrier family 22 member 1)
